Disease: Hypocomplementaemia
Species: Homo sapiens
Database: DisGeNET, all sources
UMLS: C0853888
Class: Disease or Syndrome

Score below 0.1, mostly text-mined (14):
- CFH (complement factor H)
- C3 (complement C3)
- CRP (C-reactive protein)
- DTX1 (deltex E3 ubiquitin ligase 1)
- ESR1 (estrogen receptor 1)
- IL18 (interleukin 18)
- LEP (leptin)
- LY6E (lymphocyte antigen 6 family member E)
- MBL2 (mannose binding lectin 2)
- PAH (phenylalanine hydroxylase)
- RFC1 (replication factor C subunit 1)
- SNRPD1 (small nuclear ribonucleoprotein D1 polypeptide)
- BTG3 (BTG anti-proliferation factor 3)
- OR2AG1 (olfactory receptor family 2 subfamily AG member 1)
